Gene list: Sulfur metabolism
Species: Caenorhabditis elegans
Database: WormEnrichr library KEGG 2019
Set type: genes taking part in a curated pathway

Genes (14):
- Y9C9A.16 (Sulfide:quinone oxidoreductase, mitochondrial)
- pps-1 (Sulfate adenylyltransferase)
- cysl-3 (Cysteine synthase 3)
- cysl-2 (Bifunctional L-3-cyanoalanine synthase/cysteine synthase)
- ethe-1 (Metallo-beta-lactamase domain-containing protein)
- mpst-1 (Putative thiosulfate sulfurtransferase mpst-1)
- bpnt-1 (3'(2'),5'-bisphosphate nucleotidase 1)
- suox-1 (Cytochrome b5 heme-binding domain-containing protein;sulfite oxidase)
- mpst-2 (Rhodanese domain-containing protein)
- gpap-1 (Putative inositol monophosphatase 3)
- cysl-4 (Cysteine synthase)
- mpst-4 (Putative thiosulfate sulfurtransferase mpst-4)
- sqrd-1 (FAD/NAD(P)-binding domain-containing protein;Pyr_redox_2 domain-containing protein;Sulfide:quinone oxidoreductase, mitochondrial)
- cysl-1 (Cysteine synthase 1)
